Organism: Homo sapiens
Source: Enrichr library Rummagene kinases
Set type: gene sets mined from supplementary tables of open-access papers
Resource: https://rummagene.com/

Genes (40):
CAP1, CAMKMT, CAMKV, CAPSL, CAMTA2, CAPN10, CAPN13, CAPN9, CAMK2N2, CAMKK2, CAPG, CAMK2N1, CAPRIN2, CAPN11, CAPNS1, CAP2, CAMSAP1, CAMTA1, CAPN8, CAMK4, CAPN6, CAMK2G, CAPN5, CAPN3, CAMSAP2,
CAND1, CANT1, CAPS2, CANX, CAPNS2, CAPRIN1, CAPN1, CAMKK1, CAMP, CAPN12, CAMLG, CAPN7, CAND2, CAPN2, CAMSAP3

Gene list: PMC10247733-41408 2023 863 MOESM2 ESM.pdf-64-CAMK2D CAMK2D
Study: PMC10247733
